carbohydrate metabolic disorder
Homo sapiens, Rat Genome Database disease ontology annotations

An inherited metabolic disorder that affect the catabolism and anabolism of carbohydrates.

Identifier: DOID:2978
Synonyms: carbohydrate metabolism, inborn error; carbohydrate metabolism, inborn errors; disorder of carbohydrate transport and metabolism; inborn carbohydrate metabolism disorder; inborn errors of carbohydrate metabolism
Parent terms: is a inherited metabolic disorder
Child terms with annotated genes: PHGDH deficiency (1); glycogen metabolism disorder (37); Ogden syndrome (1); glycerol kinase deficiency (1); congenital disorder of deglycosylation (2); isolated glycolic aciduria (1); pentosuria (1); D-glyceric aciduria (1); congenital sucrase-isomaltase deficiency (1); congenital lactase deficiency (1); lactose intolerance (14); mucopolysaccharidosis (26); fucosidosis (2); glucosephosphate dehydrogenase deficiency (7); primary hyperoxaluria (5); glycoproteinosis (9); pyruvate decarboxylase deficiency (8); pyruvate carboxylase deficiency disease (2); glucose metabolism disease (1662); fructose-1,6-bisphosphatase deficiency (2); congenital disorder of glycosylation (80); multiple carboxylase deficiency (3); Transaldolase Deficiency (1); Fructose Metabolism, Inborn Errors (4); Trehalase Deficiency (1); Pyruvate Metabolism, Inborn Errors (81); Phosphoenolpyruvate Carboxykinase Deficiency (2); Mannosidase Deficiency Diseases (3); Ribose 5-Phosphate Isomerase Deficiency (1); galactosemia (9)
Further genes annotated only to more specific terms: 1852
Evidence codes: EXP inferred from experiment; IAGP association of genotype and phenotype; IEP expression pattern; ISO sequence orthology

Genes annotated directly (11):
- MPI (mannose phosphate isomerase): IAGP PMID:9525984
- SGSH (N-sulfoglucosamine sulfohydrolase): IAGP from ClinVar PMID:25741868
- PRKAG3 (protein kinase AMP-activated non-catalytic subunit gamma 3): EXP from CTD PMID:10818001
- ACAT1 (acetyl-CoA acetyltransferase 1): IAGP PMID:7617578
- TALDO1 (transaldolase 1): IAGP PMID:11283793
- KHK (ketohexokinase): ISO PMID:29534502
- NMNAT1 (nicotinamide nucleotide adenylyltransferase 1): IAGP from ClinVar PMID:20301475
- TPI1 (triosephosphate isomerase 1): IAGP PMID:9338582
- NAA15 (N-alpha-acetyltransferase 15, NatA auxiliary subunit): IAGP from ClinVar PMID:25741868
- OXCT1 (3-oxoacid CoA-transferase 1): IEP PMID:8844009
- IDUA (alpha-L-iduronidase): IAGP from ClinVar PMID:11735025
